Organism: Macaca mulatta
Source: Gene Ontology annotations
Aspect: molecular function
Evidence codes: IBA biological aspect of ancestor; IEA electronic annotation

Genes annotated directly (3):
- ACAA1 (acetyl-CoA acyltransferase 1): enables, IEA
- ACOX2: enables, IBA
- ACOX1: enables, IBA

GO term: long-chain fatty acyl-CoA oxidase activity
Catalysis of the reaction: a long-chain 2,3-saturated fatty acyl-CoA + O2 = a long-chain (2E)-enoyl-CoA + H2O2.
Identifier: GO:0120524
Parent terms: is a acyl-CoA oxidase activity
